# negative regulation of CD4-positive, alpha-beta T cell activation (GO:2000515)

Organism: Homo sapiens
Source: miEAA, GO Annotations indirect mature

microRNAs (16):
- hsa-miR-155-5p
- hsa-miR-4291
- hsa-miR-892b
- hsa-miR-124-3p
- hsa-miR-6778-3p
- hsa-miR-3127-3p
- hsa-miR-21-3p
- hsa-miR-4284
- hsa-miR-142-3p
- hsa-miR-24-3p
- hsa-miR-122b-3p
- hsa-miR-106b-3p
- hsa-miR-149-5p
- hsa-miR-577
- hsa-miR-6756-3p
- hsa-miR-545-3p
